Organism: Macaca mulatta
Source: Gene Ontology annotations
Aspect: biological process
Evidence codes: IEA electronic annotation

Genes annotated directly (1):
- TRPA1 (transient receptor potential cation channel subfamily A member 1): involved in, IEA

GO term: cellular response to food
Any process that results in a change in state or activity of a cell (in terms of movement, secretion, enzyme production, gene expression, etc.) as a result of a food stimulus; food is anything which, when taken into the body, serves to nourish or build up the tissues or to supply body heat.
Identifier: GO:0071240
Parent terms: is a response to food; is a cellular response to chemical stimulus
